mesothoracic tarsal bristle longitudinal row 7
Drosophila melanogaster, FlyBase phenotype annotations (phenotypic class, or the anatomical structure affected)

Longitudinal bracted bristle row of the adult tarsi of the mesothoracic leg. It is posterior to row 6.5, in an anterioventral position.

Identifier: FBbt:00004405
Parent terms: is a mesothoracic tarsal bristle longitudinal row

Genes whose perturbation gives this phenotype (4):
- hh (hedgehog): hh<bar3> PMID:8482414
- ptc (patched): ptc<G20> PMID:8482414
- sgg (shaggy): sgg<M11> PMID:7768188
- wg (wingless): wg<1> PMID:8482414
